Organism: Homo sapiens
Source: Enrichr library Azimuth 2023
Set type: marker genes of a cell type
Resource: https://azimuth.hubmapconsortium.org/

Genes (9):
- AOAH (acyloxyacyl hydrolase)
- CST3 (cystatin C)
- CTSB (cathepsin B)
- FTL (ferritin light chain)
- LGMN (legumain)
- RBM47 (RNA binding motif protein 47)
- SAMHD1 (SAM and HD domain containing deoxynucleoside triphosphate triphosphohydrolase 1)
- SLC9A9 (solute carrier family 9 member A9)
- SRGN (serglycin)

Gene set: Fetal Development-L1-Myeloid Cells
